# [heparan sulfate]-glucosamine 3-sulfotransferase activity

Organism: Mus musculus
Source: Gene Ontology annotations
Aspect: molecular function
Evidence codes: IBA biological aspect of ancestor; IDA direct assay; IEA electronic annotation; ISO sequence orthology; ISS sequence or structural similarity

Catalysis of the reaction: alpha-D-glucosaminyl-[heparan sulfate](n) + 3'-phosphoadenylyl sulfate = 3-sulfo-alpha-D-glucosaminyl-[heparan sulfate](n) + adenosine 3',5'-bisphosphate + H+.

Genes annotated directly (7):
- Hs3st1 (heparan sulfate (glucosamine) 3-O-sulfotransferase 1): enables, IDA PMID:11087757; IDA PMID:15060080; IDA (part of heparan sulfate proteoglycan biosynthetic process) PMID:9346953; IEA; 2 more
- Hs3st2 (heparan sulfate (glucosamine) 3-O-sulfotransferase 2): enables, IEA; ISS; IBA; ISO; 1 more
- Hs3st3a1 (heparan sulfate (glucosamine) 3-O-sulfotransferase 3A1): enables, IEA; ISS; IBA; ISO; 1 more
- Hs3st3b1 (heparan sulfate (glucosamine) 3-O-sulfotransferase 3B1): enables, IDA PMID:10520990; IDA (part of heparan sulfate proteoglycan biosynthetic process) PMID:10520990; IEA; ISS; 2 more
- Hs3st4 (heparan sulfate (glucosamine) 3-O-sulfotransferase 4): enables, IBA; IEA; ISO; ISO PMID:14602711
- Hs3st5 (heparan sulfate (glucosamine) 3-O-sulfotransferase 5): enables, IEA; ISO; ISS; IBA; 1 more
- Hs3st6 (heparan sulfate (glucosamine) 3-O-sulfotransferase 6): enables, IDA PMID:15303968; IDA (part of heparan sulfate proteoglycan biosynthetic process) PMID:15303968; IEA; IBA

Identifier: GO:0008467
Parent terms: is a heparan sulfate sulfotransferase activity
